# phospholipase D activity (GO:0004630)

Organism: Mus musculus
Source: miEAA, GO Annotations indirect mature

microRNAs (4):
mmu-let-7b-5p, mmu-miR-15a-5p, mmu-miR-24-3p, mmu-miR-9-5p
